# protein binding

Organism: Mus musculus
Source: miEAA, miRPathDB GO Molecular function mature

microRNAs (10):
- mmu-miR-540-5p
- mmu-miR-378b
- mmu-miR-1224-5p
- mmu-miR-1191b-3p
- mmu-miR-291b-5p
- mmu-miR-7650-3p
- mmu-miR-3074-1-3p
- mmu-miR-369-5p
- mmu-miR-133b-3p
- mmu-miR-291a-5p
